microRNA set: endocrine pancreas development (GO:0031018)
Species: Mus musculus
Database: miEAA, GO Annotations indirect mature

microRNAs (62):
mmu-let-7b-5p, mmu-let-7i-5p, mmu-miR-101a-3p, mmu-miR-1187, mmu-miR-1192, mmu-miR-1198-5p, mmu-miR-122-5p, mmu-miR-124-3p, mmu-miR-124-5p, mmu-miR-126a-5p, mmu-miR-129-5p, mmu-miR-132-3p, mmu-miR-142a-3p, mmu-miR-145a-5p, mmu-miR-146a-5p, mmu-miR-155-5p, mmu-miR-15a-5p, mmu-miR-17-5p, mmu-miR-181b-5p, mmu-miR-19b-3p, mmu-miR-202-3p, mmu-miR-202-5p, mmu-miR-217-5p, mmu-miR-218-5p, mmu-miR-223-3p,
mmu-miR-24-3p, mmu-miR-297a-5p, mmu-miR-297b-5p, mmu-miR-297c-5p, mmu-miR-29b-1-5p, mmu-miR-301b-3p, mmu-miR-3092-3p, mmu-miR-30b-5p, mmu-miR-30e-5p, mmu-miR-324-3p, mmu-miR-335-3p, mmu-miR-340-5p, mmu-miR-343, mmu-miR-3473c, mmu-miR-34b-5p, mmu-miR-362-5p, mmu-miR-369-3p, mmu-miR-374b-5p, mmu-miR-375-3p, mmu-miR-410-5p, mmu-miR-421-3p, mmu-miR-466a-5p, mmu-miR-466d-5p, mmu-miR-466e-5p, mmu-miR-466f,
mmu-miR-466i-5p, mmu-miR-466k, mmu-miR-466l-5p, mmu-miR-466p-5p, mmu-miR-495-3p, mmu-miR-5101, mmu-miR-511-3p, mmu-miR-669b-5p, mmu-miR-694, mmu-miR-712-5p, mmu-miR-802-5p, mmu-miR-98-5p
